Organism: Homo sapiens
Source: Gene Ontology annotations
Aspect: biological process
Evidence codes: IDA direct assay; IMP mutant phenotype

Genes annotated directly (1):
- SLC39A9 (solute carrier family 39 member 9): involved in, IMP PMID:34555425

Shown not to apply (2):
- MIR150 (microRNA 150): involved in, IDA PMID:23765923
- MIR200C (microRNA 200c): involved in, IDA PMID:23765923

Further genes annotated to more specific terms (45):
MIR21, ADAM17, MIR492, GHSR, MIR29A, FGF2, MIR495, MIR30B, COL4A3, MIR24-1, FGFR1, PLCG1, MIR487B, MIR152, SIRT6, MIR98, MIR15B, MIR135B, MIR129-1, HMGB1, MIR130A, FLT1, MIR126, GHRL, MIR29C,
AKT3, CCL2, MIR499A, MIR132, MIR193A, PPARG, MIR20B, SP1, PDPK1, MEF2C, ITGA4, MDK, MIR34A, MIR424, MIR133B, MIR27A, MIR503, MIR329-1, APLN, MIR30E

GO term: regulation of vascular endothelial cell proliferation
Any process that modulates the frequency, rate or extent of vascular endothelial cell proliferation.
Identifier: GO:1905562
Parent terms: is a regulation of endothelial cell proliferation
Regulates: regulates vascular endothelial cell proliferation
Child terms with annotated genes: negative regulation of vascular endothelial cell proliferation (25); positive regulation of vascular endothelial cell proliferation (23)
